# release of sequestered calcium ion into cytosol

Organism: Xenopus tropicalis
Source: Gene Ontology annotations
Aspect: biological process
Evidence codes: IBA biological aspect of ancestor; IEA electronic annotation

The process in which calcium ions sequestered in the endoplasmic reticulum, Golgi apparatus or mitochondria are released into the cytosolic compartment.

Genes annotated directly (3):
- itpr1 (inositol 1,4,5-trisphosphate receptor type 1): acts upstream of or within, IEA | involved in, IBA
- itpr2 (inositol 1,4,5-trisphosphate receptor, type 2): acts upstream of or within, IEA | involved in, IBA
- itpr3 (inositol 1,4,5-trisphosphate receptor, type 3): acts upstream of or within, IEA | involved in, IBA

Genes annotated directly: involved in, IBA (23):
htr2a, htr2b, htr2c, ibtk, LOC100488276, LOC100496658, pkd2, plcb1, plcb2, plcb3, plcb4, plce1, plcg1, plcg2, plch1, plch2, plcl1, plcl2, ryr1, ryr3, trpm2, trpm2l, zng1a

Further genes annotated to more specific terms (5):
- letm1 (leucine zipper-EF-hand containing transmembrane protein 1)
- tmem38a (transmembrane protein 38A)
- ghitm (growth hormone inducible transmembrane protein)
- tmem38b (transmembrane protein 38B)
- trdn (triadin)

Identifier: GO:0051209
Synonyms: cytosolic release of sequestered calcium ion (Ca2+); cytosolic release of stored calcium ion (Ca2+); release of stored calcium ion (Ca2+) into cytosol
Parent terms: is a calcium ion transmembrane import into cytosol
Child terms with annotated genes: calcium export from the mitochondrion (2); release of sequestered calcium ion into cytosol by endoplasmic reticulum (3)
